Plasmacytoid Dendritic Cells
Homo sapiens, Enrichr library PanglaoDB Augmented 2021

Set type: marker genes of a cell type
Resource: https://panglaodb.se/

Genes (150):
- AIF1 (allograft inflammatory factor 1)
- ALOX5AP (arachidonate 5-lipoxygenase activating protein)
- AOAH (acyloxyacyl hydrolase)
- APOBR (apolipoprotein B receptor)
- ARHGAP25 (Rho GTPase activating protein 25)
- ARHGAP30 (Rho GTPase activating protein 30)
- ARHGAP9 (Rho GTPase activating protein 9)
- BCL11A (BCL11 transcription factor A)
- BIN2 (bridging integrator 2)
- BLNK (B cell linker)
- BST2 (bone marrow stromal cell antigen 2)
- BTK (Bruton tyrosine kinase)
- CARD6 (caspase recruitment domain family member 6)
- CCL4 (C-C motif chemokine ligand 4)
- CCR2 (C-C motif chemokine receptor 2)
- CCR5 (C-C motif chemokine receptor 5)
- CCR7 (C-C motif chemokine receptor 7)
- CCR9 (C-C motif chemokine receptor 9)
- CD180 (CD180 molecule)
- CD244 (CD244 molecule)
- CD300A (CD300a molecule)
- CD300LF (CD300 molecule like family member f)
- CD37 (CD37 molecule)
- CD4 (CD4 molecule)
- CD40 (CD40 molecule)
- CD48 (CD48 molecule)
- CD52 (CD52 molecule)
- CD53 (CD53 molecule)
- CD80 (CD80 molecule)
- CD83 (CD83 molecule)
- CD84 (CD84 molecule)
- CD86 (CD86 molecule)
- CD8A (CD8 subunit alpha)
- CDH1 (cadherin 1)
- CLEC4C (C-type lectin domain family 4 member C)
- CLEC4G (C-type lectin domain family 4 member G)
- CSF2RB (colony stimulating factor 2 receptor subunit beta)
- CTSS (cathepsin S)
- CUX2 (cut like homeobox 2)
- CXCR3 (C-X-C motif chemokine receptor 3)
- CXCR4 (C-X-C motif chemokine receptor 4)
- CYBB (cytochrome b-245 beta chain)
- CYTH4 (cytohesin 4)
- CYTIP (cytohesin 1 interacting protein)
- DERL3 (derlin 3)
- DOCK8 (dedicator of cytokinesis 8)
- DOK2 (docking protein 2)
- DPEP2 (dipeptidase 2)
- ERN1 (endoplasmic reticulum to nucleus signaling 1)
- ETV6 (ETS variant transcription factor 6)
- EVI2B (ecotropic viral integration site 2B)
- FCER1G (Fc epsilon receptor Ig)
- FCER2 (Fc epsilon receptor II)
- FCGR2B (Fc gamma receptor IIb)
- FGD2 (FYVE, RhoGEF and PH domain containing 2)
- FGR (FGR proto-oncogene, Src family tyrosine kinase)
- GAPT (GRB2 binding adaptor protein, transmembrane)
- GMFG (glia maturation factor gamma)
- GPR183 (G protein-coupled receptor 183)
- GPR65 (G protein-coupled receptor 65)
- GRM8 (glutamate metabotropic receptor 8)
- GZMB (granzyme B)
- HCK (HCK proto-oncogene, Src family tyrosine kinase)
- HCLS1 (hematopoietic cell-specific Lyn substrate 1)
- HLA-DRA (major histocompatibility complex, class II, DR alpha)
- IGHM (immunoglobulin heavy constant mu)
- IGKC (immunoglobulin kappa constant)
- IGLL1 (immunoglobulin lambda like polypeptide 1)
- IKZF1 (IKAROS family zinc finger 1)
- IL10RA (interleukin 10 receptor subunit alpha)
- IL16 (interleukin 16)
- IL17RB (interleukin 17 receptor B)
- IL2RG (interleukin 2 receptor subunit gamma)
- IL3RA (interleukin 3 receptor subunit alpha)
- IRF5 (interferon regulatory factor 5)
- IRF7 (interferon regulatory factor 7)
- IRF8 (interferon regulatory factor 8)
- ITGAL (integrin subunit alpha L)
- ITGAM (integrin subunit alpha M)
- ITGAX (integrin subunit alpha X)
- ITGB2 (integrin subunit beta 2)
- ITM2C (integral membrane protein 2C)
- JAML (junction adhesion molecule like)
- JCHAIN (joining chain of multimeric IgA and IgM)
- KLK1 (kallikrein 1)
- LAMP5 (lysosome associated membrane protein 5)
- LAPTM5 (lysosomal protein transmembrane 5)
- LCP2 (lymphocyte cytosolic protein 2)
- LILRA1 (leukocyte immunoglobulin like receptor A1)
- LILRA4 (leukocyte immunoglobulin like receptor A4)
- LILRB1 (leukocyte immunoglobulin like receptor B1)
- LILRB2 (leukocyte immunoglobulin like receptor B2)
- LSP1 (lymphocyte specific protein 1)
- LST1 (leukocyte specific transcript 1)
- LY86 (lymphocyte antigen 86)
- MAP3K2 (mitogen-activated protein kinase kinase kinase 2)
- MAP3K8 (mitogen-activated protein kinase kinase kinase 8)
- MCTP2 (multiple C2 and transmembrane domain containing 2)
- MNDA (myeloid cell nuclear differentiation antigen)
- MPEG1 (macrophage expressed 1)
- MS4A1 (membrane spanning 4-domains A1)
- MYO1F (myosin IF)
- MYO1G (myosin IG)
- MZB1 (marginal zone B and B1 cell specific protein)
- NAPSB (napsin B aspartic peptidase (pseudogene))
- NCF1 (neutrophil cytosolic factor 1)
- NCF1B (neutrophil cytosolic factor 1B (pseudogene))
- NCF1C (neutrophil cytosolic factor 1C (pseudogene))
- NCF4 (neutrophil cytosolic factor 4)
- NCKAP1L (NCK associated protein 1 like)
- NFAM1 (NFAT activating protein with ITAM motif 1)
- NIBAN3 (niban apoptosis regulator 3)
- NKG7 (natural killer cell granule protein 7)
- NRP1 (neuropilin 1)
- P2RY10 (P2Y receptor family member 10)
- PACSIN1 (protein kinase C and casein kinase substrate in neurons 1)
- PARVG (parvin gamma)
- PIK3R5 (phosphoinositide-3-kinase regulatory subunit 5)
- PIK3R6 (phosphoinositide-3-kinase regulatory subunit 6)
- PLEK (pleckstrin)
- PRKCA (protein kinase C alpha)
- PSTPIP1 (proline-serine-threonine phosphatase interacting protein 1)
- PTCRA (pre T cell antigen receptor alpha)
- PTPRC (protein tyrosine phosphatase receptor type C)
- RASAL3 (RAS protein activator like 3)
- RNASE6 (ribonuclease A family member 6)
- S100A8 (S100 calcium binding protein A8)
- SASH3 (SAM and SH3 domain containing 3)
- SELL (selectin L)
- SERPINF1 (serpin family F member 1)
- SLA (Src like adaptor)
- SLAMF1 (signaling lymphocytic activation molecule family member 1)
- SLAMF6 (SLAM family member 6)
- SLC15A4 (solute carrier family 15 member 4)
- SNX20 (sorting nexin 20)
- SPI1 (Spi-1 proto-oncogene)
- SPIB (Spi-B transcription factor)
- TAGAP (T cell activation RhoGTPase activating protein)
- TCF4 (transcription factor 4)
- TIPE2 (TNF alpha induced protein 8 like 2)
- TLR7 (toll like receptor 7)
- TLR9 (toll like receptor 9)
- TNFSF13B (TNF superfamily member 13b)
- TRADD (TNFRSF1A associated via death domain)
- TRAF3IP3 (TRAF3 interacting protein 3)
- TYROBP (transmembrane immune signaling adaptor TYROBP)
- VNN2 (vanin 2)
- WAS (WASP actin nucleation promoting factor)
- WDFY4 (WDFY family member 4)
- ZFAT (zinc finger and AT-hook domain containing)
